# RP11-325F22.3

Organism: Homo sapiens
Source: miEAA, NPInter precursor

microRNAs (6):
hsa-mir-122, hsa-mir-194-2, hsa-mir-320a, hsa-mir-6807, hsa-mir-191, hsa-mir-216b
